GO term: type 2 mitophagy
Species: Gallus gallus
Database: Gene Ontology annotations
Description: The selective autophagy process in which a mitochondrion is degraded by macroautophagy in a process initiated by mitochondrial depolarization (mtDepo) followed by Parkin binding, and ubiquitination of outer membrane proteins, to remove potentially harm-inducing dysfunctional/damaged mitochondria.
Identifier: GO:0061734
Synonyms: Park2-mediated mitophagy in response to mitochondrial depolarization; parkin-mediated mitophagy in response to mitochondrial depolarization; PRKN-mediated mitophagy in response to mitochondrial depolarization
Parent terms: is a mitophagy
Aspect: biological process
Evidence codes: IEA electronic annotation

Genes annotated directly (3):
- MFN2 (mitofusin 2): involved in, IEA
- OPTN (optineurin): involved in, IEA
- PARK2 (parkin RBR E3 ubiquitin protein ligase): involved in, IEA
